Organism: Caenorhabditis elegans
Source: WormEnrichr library GO Biological Process 2018
Set type: genes annotated to a Gene Ontology biological process

Genes (15):
cblc-1, eef-1G, ethe-1, F22F7.7, gclm-1, gcs-1, gsr-1, gst-10, gst-4, gst-42, gst-43, gstk-1, gstk-2, Y38F2AR.12, Y53G8B.1

Gene list: glutathione metabolic process (GO:0006749)
